Organism: Homo sapiens
Source: ChEA3 tissue library, lymphatic
Content: genes co-expressed with the factor in samples of this tissue

Co-expressed genes (300):
C11orf87, NECAP1, RP11-573M3.3, RP11-544M22.3, KLF3P1, CHST10, RHOT1, RP5-1073F15.1, MIPEPP1, MYL12BP2, PIWIL2, CTD-2623N2.3, CTB-10G5.1, IGKV1D-16, AC062016.2, RP11-378G13.2, RP4-673D20.5, RP11-142L1.3, CYCSP32, MTNR1B, MKI67P1, PPM1D, RP11-109M19.4, IFNA5, NDUFA8P1,
PXT1, TBX4, AP000662.9, RP11-420K14.3, RPL26P35, ARFGEF2, POU5F1P6, RAB7B, AC016894.1, AC013267.1, SDHDP2, AANAT, AC006195.2, RP11-588L15.1, RPS4XP14, RBBP8P1, CYCSP55, TRAJ17, NONOP2, SLC60A1, RP11-417N10.5, RP11-883G10.1, RP11-77K12.7, RP11-807E13.2, RP1-223H12.5,
MTND3P1, LTV1P1, SHISAL1, FZD10, RP11-491H9.4, RP11-428L21.2, TUBB4BP2, RP11-708L7.9, FAM228A, KRT8P34, TRAJ30, CTC-512J12.7, CADM4, FAM197Y6, BNIP3P27, RP11-314N13.10, RPL34P6, GS1-124K5.10, ART1, ARHGAP19-SLIT1, RP11-29H23.5, AP001258.5, RP11-212D19.5, CTBP2P4, EIF2S2P5,
ZNF519P4, TRAJ4, RP11-718B12.5, RP3-342P20.2, HMGN1P36, AC010522.1, MYL7, UPF3AP3, RP11-829H16.5, DCT, GIT1, RPL35P2, PSMD10P1, CRYGS, RPS3P2, UBE2CP2, RP11-684B2.3, NUBP1, RP4-631H13.6, AL590762.11, RPS17P5, RP5-837O21.2, CLEC9A, PPP1R13B, FAM221B,
RP11-96O20.4, CLN6, RPS20P15, CCDC62, RP11-46H11.2, RPL23AP35, MTND4P23, AL132640.1, EBAG9P1, OR10AE1P, PTH2R, RP11-114G11.3, RP3-391O22.3, RP11-792A8.3, AMT, AL355480.2, PLSCR2, GAPDHP62, HNRNPA1P3, RP11-300D11.3, RP11-1109M24.14, SAXO4, CTBP2P6, PRMT8, OR52U1P,
RP11-545M17.2, ENPP7P8, RP11-406H23.5, HMGN1P3, CH17-60O17.11, IGHVII-44-2D, CYP2B7P, CTD-3116E22.6, RP11-92K2.2, RP11-383F6.1, SUN3, RPL12P18, OR8S1, HSF5, CTC-308K20.4, AC011742.3, GDPD4, GH1, NDUFB5P1, SNRPGP4, PABPC1P3, BCLAF1P2, FITM1, RP11-383J24.2, ZNF284,
TMED11P, AC079248.1, RP11-15P13.1, LHX4, TRAJ8, AGGF1P8, RPS15AP10, CTD-2349B8.1, CHRNB3, AC008522.1, LVRN, STX8P1, RP4-604A21.1, IGSF9B, RP11-267N12.2, RP11-478C6.4, MAPK6P3, RP11-423E7.1, FTLP10, DNAI3, FAM181B, FOXF1, FAM197Y2, ANKRD46, CDH10,
DCST2, IGKV3D-20, RP11-692M12.5, NDUFB8P2, PAIP1P1, RP3-468K18.6, ZNF365, RP1-272E8.1, GPR25, RP1-27O5.3, RP11-401N16.2, NUCLEOLINP1, IGKV1D-27, RP1-37M3.8, BCL2L12, AL353662.1, MAMLD1, MGAT4EP, KCTD18, RP11-30L15.4, CTD-2262B20.1, SV2B, AC008746.5, RP11-668G10.2, RP11-182I10.1,
AC138645.1, CTHRC1P1, RNF13, RP11-428G5.7, MTCO2P2, ZBTB21, SRSF12, CNBD2, TRAJ10, CTC-451P13.1, AMBN, VRTN, CCDC59, ACRBP, TMEM167B, OFCC1, SKIC2, PNLIPP1, FRMD7, DPPA3, DCAF4L1, LRFN5, CTB-20D2.1, RBMY2FP, RP11-322D14.1,
CNTN6, REV1, CTC-493P15.2, OR7A17, RP11-166O4.4, AC107081.1, SMTNL1, ASLP1, OR7E115P, FOXI3, COX7CP1, RP11-368M16.3, SLC18A1, TLK1, HTR1DP1, CLDN20, RPL7AP10, CEP192, ZNF92, RP11-807C20.2, AL596220.1, CDC42P4, RP11-712B9.6, ZSCAN4, TMEM179B,
ZFP69B, ZG16, OR7E128P, CTC-359D24.3, FAM197Y8, VEZF1, HMX3, ALOX12P1, AL645728.1, RPS24P8, SETP6, RPGRIP1, NSRP1P1, ZNF180, SYT2, GLIS3, TDRD12, AC073657.1, FNDC3CP, ZNF681, AF165138.7, CD207, FAM9B, C10orf95, CCT6B,
PABPC1L2A, TENT4B, AL356289.1, SERPINB7, CT55, TRAJ3, P2RX3, ZNF416, MTATP8P2, TRIM71, CHMP1B, TNFAIP6, STX8, SLC22A9, TATDN3, GJB2, PSG3, MDH1B, AK3P3, RP3-437C15.1, KDM7A, CTC-435M10.3, MEGF11, AC074141.3, TARM1

Transcription factor: ZFP2 (ZFP2 zinc finger protein)
